Organism: Homo sapiens
Source: Harmonizome dataset GO Biological Process Annotations 2023
Set type: biological process
Association: gene-biological process associations from curated gene annotations
Measurement: association by literature curation

Genes (10):
- ENO1 (enolase 1)
- IL4 (interleukin 4)
- TREM2 (triggering receptor expressed on myeloid cells 2)
- TMSB4X (thymosin beta 4 X-linked)
- PPARA (peroxisome proliferator activated receptor alpha)
- PPARGC1A (PPARG coactivator 1 alpha)
- VCP (valosin containing protein)
- BEND3 (BEN domain containing 3)
- PINK1 (PTEN induced kinase 1)
- PID1 (phosphotyrosine interaction domain containing 1)

Gene set: positive regulation of ATP metabolic process
Any process that activates or increases the frequency, rate or extent of ATP metabolic process. (Gene Ontology, GO_1903580)
Link: http://amigo.geneontology.org/amigo/term/GO_1903580
